PDXDC1
Homo sapiens, miEAA, NPInter mature

microRNAs (18):
hsa-miR-199a-3p, hsa-miR-198, hsa-miR-3130-3p, hsa-miR-150-3p, hsa-miR-199b-3p, hsa-miR-455-3p, hsa-miR-520h, hsa-miR-615-3p, hsa-miR-100-3p, hsa-miR-4302, hsa-miR-515-3p, hsa-miR-124-3p, hsa-miR-139-3p, hsa-miR-520g-3p, hsa-miR-1287-5p, hsa-miR-323b-3p, hsa-miR-506-3p, hsa-miR-2115-3p
